Organism: Homo sapiens
Source: Gene Ontology annotations
Aspect: biological process
Evidence codes: IBA biological aspect of ancestor; IDA direct assay; IEA electronic annotation; ISS sequence or structural similarity

Genes annotated directly (8):
- AIF1 (allograft inflammatory factor 1): involved in, ISS; IEA
- BAIAP2 (BAR/IMD domain containing adaptor protein 2): involved in, ISS; IBA
- DPYSL3 (dihydropyrimidinase like 3): involved in, ISS; IBA; IEA
- EFHD2 (EF-hand domain family member D2): involved in, IDA PMID:35524157
- EPS8 (EGFR pathway substrate 8, signaling adaptor): involved in, ISS; IEA
- FLNA (filamin A): involved in, IDA PMID:10051605
- LCP1 (lymphocyte cytosolic protein 1): involved in, ISS
- MARCKS (myristoylated alanine rich protein kinase C substrate): involved in, IEA

Genes annotated directly: involved in, IBA (6):
- BAIAP2L1 (BAR/IMD domain containing adaptor protein 2 like 1)
- BAIAP2L2 (BAR/IMD domain containing adaptor protein 2 like 2)
- GAS2 (growth arrest specific 2)
- GAS2L1 (growth arrest specific 2 like 1)
- GAS2L2 (growth arrest specific 2 like 2)
- GAS2L3 (growth arrest specific 2 like 3)

GO term: actin crosslink formation
The process in which two or more actin filaments are connected together by proteins that act as crosslinks between the filaments. The crosslinked filaments may be on the same or differing axes.
Identifier: GO:0051764
Synonyms: actin crosslinking; formation of actin crosslink
Parent terms: is a actin filament organization
